Organism: Mus musculus
Source: Alliance of Genome Resources disease annotations
Evidence codes: IEA electronic annotation

Associated genes (1):
- Gbf1 (golgi-specific brefeldin A-resistance factor 1): implicated via orthology, IEA based on GBF1 (Hsa)

Disease: Charcot-Marie-Tooth disease dominant intermediate A
A Charcot-Marie-Tooth disease intermediate type that has material basis in variation in the region 10q24.1-q25.1.
Identifier: DOID:0110202
Synonyms: autosomal dominant intermediate Charcot-Marie-Tooth disease type A; axonal Charcot-Marie-Tooth disease, type 2GG; Charcot-Marie-Tooth neuropathy, dominant intermediate A; Charcot-Marie-Tooth neuropathy, type 2GG; CMT2GG; CMTDIA
Parent terms: is a Charcot-Marie-Tooth disease intermediate type; is a autosomal dominant disease
